# fucosidosis

Organism: Rattus norvegicus
Source: Alliance of Genome Resources disease annotations
Evidence codes: IEA electronic annotation

An autosomal recessive lysosomal storage disease caused by a deficiency of ALPHA-L-FUCOSIDASE activity resulting in an accumulation of fucose containing SPHINGOLIPIDS; GLYCOPROTEINS, and mucopolysaccharides (GLYCOSAMINOGLYCANS) in lysosomes. The infantile form (type I) features psychomotor deterioration, MUSCLE SPASTICITY, coarse facial features, growth retardation, skeletal abnormalities, visceromegaly, SEIZURES, recurrent infections, and MACROGLOSSIA, with death occurring in the first decade of life. Juvenile fucosidosis (type II) is the more common variant and features a slowly progressive decline in neurologic function and angiokeratoma corporis diffusum. Type II survival may be through the fourth decade of life. (From Menkes, Textbook of Child Neurology, 5th ed, p87; Am J Med Genet 1991 Jan;38(1):111-31)

Associated genes (1):
- Fuca1 (alpha-L-fucosidase 1): implicated via orthology, IEA based on FUCA1 (Hsa), Fuca1 (Mmu)

Identifier: DOID:14500
Synonyms: A-fucosidase deficiency; alpha-fucosidase deficiency; alpha Fucosidase Deficiency Disease; alpha-Fucosidase Deficiency Diseases; alpha-L-Fucosidase Deficiency; alpha L Fucosidase Deficiency Disease
Parent terms: is a carbohydrate metabolic disorder; is a Lysosomal Storage Diseases, Nervous System
